# ZNF616 (zinc finger protein 616)

Organism: Homo sapiens
Source: ChEA3, Enrichr query co-occurrence library
Content: the 300 genes that most often appear with the factor in gene lists submitted for enrichment analysis

Co-occurring genes (297):
EGR1, NCOA3, COLEC11, HOOK2, BHLHE40, PXDN, ZNF615, AURKB, TXNIP, POLR1B, ADM, ID3, ZNF253, LRIG1, CENPF, MELTF, SERPINB8, POLR1G, PHLDA1, ZNF614, ZNF606, GNPDA1, FEM1C, DDIT4, CCND1,
ZNF845, CTDSP2, ZNF480, RESF1, ETV5, PLPPR3, ZNF432, ZFP36L2, FOS, KLHL24, ZNF91, ZNF836, CHD6, ZNF649, BCAR3, ZNF420, ZNF260, TUBB2A, ZNF160, ARRDC3, LCOR, ZNF567, CXCR4, SERPINE2, HOOK1,
CHEK2, FZR1, ZNF566, SEL1L3, FZD9, CELSR1, NRIP1, RGS2, B3GNT2, BAMBI, PKN1, TGFBI, VCAN, TGIF1, CYP1B1, ENC1, RHOB, MYC, NRP1, ZNF765, CXXC5, THBS1, CDK6, BCLAF1, CEMIP2,
ANXA1, ZNF708, GDF15, MLF2, PRKCSH, CHD9, ZNF426, ITGA5, HHAT, DENND5B, ZFP82, FASN, LIMA1, ATF7IP2, ZNF121, PIGU, FNBP1L, ZFP14, IGFBP3, ZNF766, ZFP30, PCDHB16, BCL11A, SRCAP, ZNF627,
ITM2C, PDPK1, NAV1, IER5, MYH10, CARMIL1, SOX4, TP53INP1, EPRS1, KIT, SLC46A3, HMGCS1, ZNF551, OLFML2A, CXCL10, GJA1, STC2, ELOVL6, INSL6, JUN, CKB, MEF2C, ZNF776, DDR2, ACSL1,
ARID5B, LRIG3, ZFP62, ZNF107, ZNF613, SLC2A3, SAMD9L, GPC4, ZIC2, ZNF226, ZNF146, SALL4, ANTXR2, DUSP6, ACTA2, ZNF791, ZNF431, IVNS1ABP, QSER1, MAT2A, PMAIP1, CEBPB, IL6, CNTNAP2, POPDC1,
FOXC1, SNAI2, LONP1, ZNF700, ZNF83, ZNF813, BAZ2B, DIDO1, DHRS3, CLDN7, ZNF93, ZNF680, ZNF136, HSPH1, RHOU, PMEL, PRXL2A, ARHGAP42, ZNF440, IGSF3, DHX8, ANPEP, IRS2, SGK1, ZNF28,
EPHA4, STOM, KLF6, ZNF573, DAPK1, FZD7, SYT11, ZIK1, APOE, PRSS23, DPYSL2, ID2, KIF20B, AKR1C3, ZNF678, SLC22A5, ZNF829, JUNB, PHF20, FLRT3, MT2A, LGALS3BP, ZMIZ1, SMIM29, ZNF772,
ZNF470, ZNF320, ZNF43, CABLES1, BTG2, TFPI, RBM47, ZNF585A, ZNF607, ZNF485, ZNF841, PRIM2, SLC20A1, VSIG2, SHB, BST2, TOPBP1, AP1S2, SLFN5, LGALS1, ABCB1, STAMBPL1, ZNF350, STMN3, SGK3,
RRP15, CCN1, ARRDC4, COL4A1, SNTB1, TNRC6B, IGF2R, DUSP12, IER3, MIS18BP1, ZNF256, BMP2, VIM, PLXDC2, RND3, ID1, NAP1L3, ZBTB20, IFIT2, BTAF1, ZNF503, ZNF468, ZNF347, ZNF134, SRSF6,
PTPN13, PGM2L1, FAT1, FGFR1, JMJD1C, CCDC14, DPYSL3, ZNF585B, ZNF239, ZNF701, ZNF525, CDKN1A, ATF3, TRIB3, COL1A1, BRWD1, EPCAM, ZNF184, ZNF569, ZNF544, ZNF850, MN1, PRSS8, SIN3A, MEIS1,
PGF, ZNF180, ZNF570, ZNF415, FLNB, ALMS1, DLGAP5, TRIB1, ZNF45, ZNF234, ZKSCAN1, ASPM, KLF4, TRIM24, TNNT1, PCF11, ZFHX3, DLEC1, KLF2, CSRP2, TOX4, SLC38A2
